# HP_CAVUM_SEPTUM_PELLUCIDUM

Organism: Homo sapiens
Source: MSigDB 2026.2.Hs, Human Phenotype Ontology

Cavum septum pellucidum. If the two laminae of the septum pellucidum are not fused then a fluid-filled space or cavum is present. The cavum septum pellucidum is present at birth but usually obliterates by the age of 3 to 6 months. It is up to 1cm in width and the walls are parallel. It is an enclosed space and is not part of the ventricular system or connected with the subarachnoid space. [https://orcid.org/0000-0002-0736-9199]

Members (39):
- PPP1R21 (protein phosphatase 1 regulatory subunit 21)
- MAPKAPK5 (MAPK activated protein kinase 5)
- APC2 (APC regulator of Wnt signaling pathway 2)
- CTBP1 (C-terminal binding protein 1)
- ZSWIM6 (zinc finger SWIM-type containing 6)
- NSD2 (nuclear receptor binding SET domain protein 2)
- RNF125 (ring finger protein 125)
- MAPK1 (mitogen-activated protein kinase 1)
- MITF (melanocyte inducing transcription factor)
- PCGF2 (polycomb group ring finger 2)
- POLR1A (RNA polymerase I subunit A)
- EBF3 (EBF transcription factor 3)
- BANF1 (barrier to autointegration nuclear assembly factor 1)
- STT3A (STT3 oligosaccharyltransferase complex catalytic subunit A)
- PPP2R5C (protein phosphatase 2 regulatory subunit B'gamma)
- LRRC32 (leucine rich repeat containing 32)
- RNU2-2 (RNA, U2 small nuclear 2)
- MED25 (mediator complex subunit 25)
- RRAGC (Ras related GTP binding C)
- MSL2 (MSL complex subunit 2)
- RAP1B (RAP1B, member of RAS oncogene family)
- CILK1 (ciliogenesis associated kinase 1)
- NSD1 (nuclear receptor binding SET domain protein 1)
- RAB5IF (RAB5 interacting factor)
- MED16 (mediator complex subunit 16)
- FGFRL1 (fibroblast growth factor receptor like 1)
- SMG8 (SMG8 nonsense mediated mRNA decay factor)
- MUSK (muscle associated receptor tyrosine kinase)
- PAFAH1B1 (platelet activating factor acetylhydrolase 1b regulatory subunit 1)
- PACS1 (phosphofurin acidic cluster sorting protein 1)
- TUBB2B (tubulin beta 2B class IIb)
- PPP2R5D (protein phosphatase 2 regulatory subunit B'delta)
- RNU4-2 (RNA, U4 small nuclear 2)
- LETM1 (leucine zipper and EF-hand containing transmembrane protein 1)
- CPLX1 (complexin 1)
- RBM8A (RNA binding motif protein 8A)
- PIK3CA (phosphatidylinositol-4,5-bisphosphate 3-kinase catalytic subunit alpha)
- ALG12 (ALG12 alpha-1,6-mannosyltransferase)
- NKX2-1 (NK2 homeobox 1)

Exact source: HP:0002389
